Disease: Osteoarthritis, Experimental
Species: Homo sapiens
Database: Rat Genome Database disease ontology annotations
Description: Osteoarthritis that is induced in experimental animals by creating instability in joints through surgery or chemical treatment. It represents a progressive, degenerative joint disease resulting from biochemical changes and biomechanical stresses affecting articular cartilage.
Identifier: DOID:9004332
Parent terms: is a osteoarthritis; is a Animal Disease Models
Evidence codes: IDA direct assay; ISO sequence orthology

Genes annotated directly (19):
- FGFR1 (fibroblast growth factor receptor 1): ISO PMID:22833219
- CASP6 (caspase 6): treatment, ISO PMID:29621761
- HSPA1B (heat shock protein family A (Hsp70) member 1B): treatment, ISO PMID:16394269
- DDR2 (discoidin domain receptor tyrosine kinase 2): treatment, ISO PMID:25975052
- CASP8 (caspase 8): treatment, ISO PMID:29621761
- TRPV1 (transient receptor potential cation channel subfamily V member 1): treatment, ISO PMID:15837818
- BMP4 (bone morphogenetic protein 4): IDA PMID:19404941
- LRPAP1 (LDL receptor related protein associated protein 1): ISO PMID:24754147
- MAP1LC3A (microtubule associated protein 1 light chain 3 alpha): treatment, ISO PMID:23589102
- CASP3 (caspase 3): treatment, ISO PMID:29621761
- CASP7 (caspase 7): treatment, ISO PMID:29621761
- COL1A1 (collagen type I alpha 1 chain): treatment, ISO PMID:25128628
- BECN1 (beclin 1): treatment, ISO PMID:23589102
- FLT1 (fms related receptor tyrosine kinase 1): IDA PMID:23041435
- MAPK3 (mitogen-activated protein kinase 3): ISO PMID:29364174
- ULK1 (unc-51 like autophagy activating kinase 1): treatment, ISO PMID:23589102
- SERPINF1 (serpin family F member 1): severity, ISO PMID:28122611
- NCAM1 (neural cell adhesion molecule 1): ISO PMID:31742919
- HSPA1A (heat shock protein family A (Hsp70) member 1A): treatment, ISO PMID:16394269
